NFS1 (Homo sapiens): relations recorded in curated interaction databases

NFS1 interacts with AARS2 (BioGRID) [PMID 34079125]; ABCC1 (BioGRID) [PMID 26344197]; ABHD10 (BioGRID) [PMID 33961781]; ABL1 (IntAct) [PMID 17474147]; ACAD9 (IntAct/BioGRID) [PMID 28514442, 32877691, 33961781]; ACADM (BioGRID) [PMID 26344197]; AIFM1 (BioGRID) [PMID 34079125]; ARHGAP24 (BioGRID) [PMID 36168627]; ATF2 (BIND) [PMID 15546613]; AUH (BioGRID) [PMID 32877691]; BCAR1 (BioGRID) [PMID 33001583]; BCOR (IntAct/BioGRID) [PMID 26496610]; BIN1 (BioGRID) [PMID 35831314]; BPNT1 (IntAct/BioGRID) [PMID 28514442]; C15orf48 (BioGRID) [PMID 27499296]; C1QBP (BioGRID) [PMID 32877691]; C8orf82 (BioGRID) [PMID 32877691]; C9orf78 (BioGRID) [PMID 35241646]; CARTPT (BioGRID) [PMID 33961781]; CCDC90B (BioGRID) [PMID 32877691]; CDNF (IntAct/BioGRID) [PMID 26186194, 28514442, 33961781]; CFTR (IntAct) [PMID 36012204]; CHCHD1 (BioGRID) [PMID 32877691]; CLEC4M (BioGRID) [PMID 33961781]; CLPP (IntAct/BioGRID) [PMID 26058080, 31056398, 32628020].
NFS1 interacts with COQ3 (BioGRID) [PMID 27499296]; COQ9 (BioGRID) [PMID 27499296]; COX4I1 (BioGRID) [PMID 34079125]; COX8A (BioGRID) [PMID 34079125]; CREBBP (BIND) [PMID 15616580]; CRYZ (BioGRID) [PMID 32877691]; CS (BioGRID) [PMID 32877691, 34079125]; CTR9 (IntAct/BioGRID) [PMID 26496610]; DDX28 (BioGRID) [PMID 32877691]; DLD (IntAct/BioGRID) [PMID 26186194, 28514442, 33961781]; DNAJB6 (BioGRID) [PMID 33961781]; DNAJC15 (BioGRID) [PMID 33957083]; DYNC1LI1 (IntAct/BioGRID) [PMID 28514442]; E2F1 (BIND) [PMID 10766737, 11799067]; E2F2 (BIND) [PMID 10766737]; E2F3 (BIND) [PMID 10766737]; E2F4 (BIND) [PMID 10766737, 11799067, 15525513, 15782160]; EEF1AKMT1 (IntAct/BioGRID) [PMID 28514442]; EFCAB13 (BioGRID) [PMID 33961781]; ELP3 (BIND) [PMID 15616580]; EP300 (BioGRID) [PMID 33742100]; ERBB2 (BIND) [PMID 15380516]; ESR1 (BioGRID) [PMID 23403292]; EXD2 (BioGRID) [PMID 32877691]; FASTKD2 (BioGRID) [PMID 32877691].
NFS1 interacts with FASTKD5 (BioGRID) [PMID 32877691]; FBXO2 (BioGRID) [PMID 33961781]; FXN (IntAct) [PMID 31101807]; FYN (IntAct) [PMID 17474147]; GATD3 (BioGRID) [PMID 32877691]; GFM1 (BioGRID) [PMID 32877691]; GFM2 (BioGRID) [PMID 32877691]; GPSM3 (BioGRID) [PMID 33961781]; GPX7 (IntAct/BioGRID) [PMID 28514442, 33961781]; GRB2 (IntAct) [PMID 17474147]; GRSF1 (BioGRID) [PMID 29395067]; H3-3A (BIND) [PMID 15616580]; H3-3B (BIND) [PMID 15616580]; HDAC5 (BioGRID) [PMID 21081666]; HINT2 (BioGRID) [PMID 32877691]; HLA-DPB1 (IntAct/BioGRID) [PMID 26186194, 28514442]; HSCB (IntAct/BioGRID) [PMID 28380382, 33957083]; HSPA8 (IntAct/BioGRID) [PMID 28514442]; HSPD1 (IntAct/BioGRID) [PMID 29568061]; IFI35 (BIND) [PMID 15380516]; IKZF1 (IntAct/BioGRID) [PMID 28514442]; IMMP2L (IntAct/BioGRID) [PMID 31617661]; INS (BioGRID) [PMID 32457219]; ISCU (IntAct/BioGRID) [PMID 24573684, 31101807]; JUN (BIND) [PMID 15546613].
NFS1 interacts with KLHL22 (IntAct/BioGRID) [PMID 28514442, 33961781]; LONP1 (BioGRID) [PMID 32877691]; LRPPRC (BioGRID) [PMID 32877691]; LSM4 (BioGRID) [PMID 35831314]; LYRM4 (IntAct/BioGRID) [PMID 26342079, 26344197, 27499296, 31101807, 33961781]; MAX (BIND) [PMID 12808131]; MCUB (BioGRID) [PMID 32877691]; MDH2 (BioGRID) [PMID 32877691]; METTL15 (BioGRID) [PMID 32877691]; METTL17 (BioGRID) [PMID 32877691]; MGST3 (IntAct) [PMID 29568061]; MRM1 (BioGRID) [PMID 29568061]; MRPL11 (BioGRID) [PMID 32877691]; MRPL58 (BioGRID) [PMID 32877691]; MRPS12 (BioGRID) [PMID 32877691]; MRPS26 (BioGRID) [PMID 32877691]; MRRF (IntAct/BioGRID) [PMID 26186194, 28514442, 32877691]; MTERF3 (BioGRID) [PMID 32877691]; MTFMT (BioGRID) [PMID 32877691]; MTG1 (BioGRID) [PMID 32877691]; MTG2 (BioGRID) [PMID 32877691]; MTIF2 (BioGRID) [PMID 32877691]; MTIF3 (BioGRID) [PMID 32877691]; MTRES1 (BioGRID) [PMID 32877691]; MTRF1 (BioGRID) [PMID 32877691].
NFS1 interacts with MTRF1L (BioGRID) [PMID 32877691]; MTRFR (BioGRID) [PMID 32877691]; MYC (BIND) [PMID 12808131]; NDUFA4 (BioGRID) [PMID 27499296]; NDUFAB1 (IntAct/BioGRID) [PMID 26186194, 28514442, 33961781]; NDUFAF8 (BioGRID) [PMID 27499296]; NGRN (BioGRID) [PMID 32877691]; OTC (BioGRID) [PMID 32877691]; OXCT2 (BioGRID) [PMID 27499296]; OXT (IntAct/BioGRID) [PMID 28514442]; PARL (IntAct/BioGRID) [PMID 31617661]; PCGF2 (IntAct/BioGRID) [PMID 28514442]; PDHA1 (BioGRID) [PMID 34079125]; PDK1 (IntAct/BioGRID) [PMID 29568061]; PHC1 (BioGRID) [PMID 33961781]; PICK1 (IntAct/BioGRID) [PMID 26186194, 28514442, 33961781]; PLEKHA4 (BioGRID) [PMID 31091453]; PMPCA (BioGRID) [PMID 32877691]; PMPCB (BioGRID) [PMID 32877691]; POLR2A (BIND) [PMID 15899964]; PPP2R1A (BioGRID) [PMID 26344197]; PRKN (BioGRID) [PMID 35256949, 35509820]; PSMC2 (BioGRID) [PMID 26344197]; RB1CC1 (IntAct) [PMID 20562859]; RBL2 (BIND) [PMID 10766737, 15525513].
NFS1 interacts with RHOG (BioGRID) [PMID 31871319]; RMND1 (BioGRID) [PMID 32877691]; RNF113A (BioGRID) [PMID 35819319]; RPUSD3 (BioGRID) [PMID 32877691]; RPUSD4 (BioGRID) [PMID 32877691]; SAE1 (BioGRID) [PMID 35831314]; SCYL1 (BioGRID) [PMID 36736316]; SERBP1 (BioGRID) [PMID 33961781]; SLIRP (BioGRID) [PMID 32877691]; SMAD4 (BioGRID) [PMID 31932471]; SMARCA4 (BIND) [PMID 15616580]; SOD1 (IntAct/BioGRID) [PMID 26496610]; SSBP1 (BioGRID) [PMID 32877691]; SUCLA2 (BioGRID) [PMID 26344197]; TACC3 (IntAct/BioGRID) [PMID 26496610]; TACO1 (BioGRID) [PMID 32877691]; TAF1 (BIND) [PMID 12808131, 15899964]; TAGLN (IntAct) [PMID 32774160]; TBRG4 (BioGRID) [PMID 32877691]; TEFM (BioGRID) [PMID 32877691]; TFAM (BioGRID) [PMID 32877691]; TMEM70 (BioGRID) [PMID 32877691]; TP53 (IntAct) [PMID 20227041]; TRAP1 (BioGRID) [PMID 34079125]; TRIM67 (BioGRID) [PMID 36215168].
NFS1 interacts with TRMT61B (IntAct/BioGRID) [PMID 29568061]; TRUB2 (BioGRID) [PMID 32877691]; TSFM (BioGRID) [PMID 32877691]; TUFM (BioGRID) [PMID 32877691]; UBA2 (BioGRID) [PMID 35831314]; USP5 (BioGRID) [PMID 35831314]; VWA8 (BioGRID) [PMID 32877691]; WIF1 (BioGRID) [PMID 33961781]; ZRANB1 (BioGRID) [PMID 35944360]; ZWINT (IntAct/BioGRID) [PMID 26186194, 28514442, 33961781].
NFS1 is affected by pyridoxal 5'-phosphate(2-) (IntAct) [PMID 14681455, 27519411, 29097656, 29219157, 34199378].
NFS1 is in a complex with FDX2 (IntAct) [PMID 14681455, 27519411, 29097656, 29219157, 34199378]; FXN (IntAct) [PMID 14681455, 27519411, 29097656, 29219157, 34199378]; ISCU (IntAct) [PMID 14681455, 27519411, 29097656, 29219157, 34199378]; LYRM4 (IntAct) [PMID 14681455, 27519411, 29097656, 29219157, 34199378]; NDUFAB1 (IntAct) [PMID 14681455, 27519411, 29097656, 29219157, 34199378].